# hsa-miR-379-3p

Organism: Homo sapiens
Source: DIANA-TarBase v9

Targets supported by HITS-CLIP (335):
SOCS7, PSMB7, KTN1, TMPO, MINDY2, SOAT1, LARP1, PEX13, XRN1, VLDLR, RC3H2, NKAIN2, STT3B, PHC3, PTPN3, ZFHX3, OGFRL1, NYAP2, TTBK2, CDH2, IL6ST, ATP6V1C1, SNX2, TUBGCP3, MED13,
KHDRBS2, PIK3R4, TMED10, FEM1C, MCF2L, FNDC3B, MPZL1, ZNF652, CNTNAP1, ENSG00000203546, UCHL3, TSPAN7, NME7, CNOT1, FGF9, ANKRD17, ETNK1, KNTC1, DDX6, AGL, SYTL2, GRM3, HPGDS, BAZ1B, SBNO1,
SLC39A9, PCSK1, SMG8, MAP1B, PPIP5K2, AKTIP, EIF5B, ATP8A2, PSME3, YES1, SNX27, HNRNPH3, SPAG1, SPECC1L, SMURF2, SLITRK2, PAK2, PLRG1, LYPLA1, SPRY4, PALS1, MTHFR, TMEM245, MAP4K4, FAM174A,
KDM5A, TRIM2, BTAF1, KMT2E, BCOR, PDS5B, FAR1, CCN2, TMEM41B, GAB1, HIGD1A, UBA3, SAT1, DDX46, CREBRF, NUS1, LRPPRC, NUFIP2, RAB14, SYNJ1, EPRS1, HEG1, LMBRD2, ITSN1, PPP6R3,
DST, PSIP1, FMC1-LUC7L2, NHLRC2, ZNF189, TENT4B, COL24A1, AMOT, UCHL5, DYNC1LI2, CYLD, OPCML, C11orf87, RBM34, SLC7A2, SAMD4A, CPEB4, TNRC6B, NRIP1, DUSP1, DIP2B, STAM, WWP1, ATP6V1G1, SND1,
MAST4, GPR137C, PRKG2, IFT88, TM9SF3, KBTBD11-OT1, PKNOX2, CCPG1, MED7, MAP2K5, SLC30A1, PPP1CB, LIN9, ASNS, TM2D1, TMOD3, BTBD7, NUP205, ZNF280C, NUDT11, USP24, CYP51A1, ITPR1, TAOK1, RAB21,
JAZF1, AIMP1, TFAM, SKIL, HP1BP3, RANBP6, GNPTAB, IGF1R, HMG20A, HMGB2, HEATR5A, USP7, PSD3, TMEFF2, HSP90AA1, E2F3, REV1, TLCD5, UBE2G1, SLC2A3, RGMB, MYL12B, SMARCAD1, NLGN1, NEDD4L,
BMPR2, RALA, SRSF11, CEP120, CACNA1E, PSMC2, SMURF1, FOXO3, NPC1, ANK2, ABCB8, BIRC6, GSR, RBM26, CTDSPL2, KATNBL1, NBN, GDA, ATG4A, AMBRA1, TULP4, CDV3, KDM5B, TRIM33, ARHGAP35,
GADD45A, UBR3, TOP2A, TADA2B, FBXO11, RHOBTB3, SMG1, CAND1, CNTN1, RIN2, TRNT1, GRINA, EMB, MYH11, NFAT5, RBBP6, MTRF1L, ACSL4, PPP4R4, CDK14, NIPAL2, LSM14B, GOPC, HS6ST3, ACTR3B,
ZRANB1, DCPH1, PIGU, VPS13A, CLCC1, CPSF6, CAB39, CPEB3, SYNPR, ZBTB34, DARS1, FUBP1, ABHD10, FAM162B, SMYD4, ENSG00000289027, BRAF, NDUFAF5, UTRN, ITPRID2, ZMYM2, KCNN3, NALCN, NR4A3, PABPN1,
GIPC1, MTO1, ARL6IP5, MLLT6, RNF11, TCF12, UNC13C, SLC12A2, HHIP, HIPK3, IP6K1, IPO7, NBAS, USP14, TMEM33, BCLAF1, KDM4A, DGKH, KLHL24, YLPM1, MACO1, SLF1, LEMD3, DTNA, HSPG2,
ADGRA3, TMTC2, VPS37A, HSF2, RYBP, GALK2, PPIG, WNT2B, KPNA6, DDX17, SPECC1L-ADORA2A, ATP6V1H, KCMF1, NSUN3, CEP290, UBR4, GPM6B, MTMR10, LARP4B, SCAMP1, FABP7, KRR1, NCOA1, TIMM23, ARHGEF10,
RAPGEF1, FER, TOGARAM1, RAB12, USP31, MTCL2, TMEM144, CEP43, BCL2L2-PABPN1, SV2B, CD47, LRRC4, CHD1, EPHA7, MGAT4A, HELZ, SSBP2, MACF1, TYW1, CDKL2, ERBB4, MTMR6, NSF, CIT, NCBP1,
AAK1, B4GALT6, FLRT3, USP47, DDX10, LUC7L2, PPP4R3B, PRKCE, TMA16, PHIP
